HMG20A (high mobility group 20A)
Homo sapiens, ChEA3 tissue library, brain

Content: genes co-expressed with the factor in samples of this tissue

Co-expressed genes (300):
HIGD1AP6 MTND5P40 RP11-274B21.5 AC008280.3 TSPYL1 SATB1 CTC-830E23.1 ADD2 PAFAH1B2 OR7E87P DPYSL2 CTD-3018O17.5 POLR2B AC105402.3 BNIP3L MATR3 CTNND1 EDEM1 ENO1P4 SYN3 EIF4G2 NR2C2 NLGN1 DDX5 TOP2B
OGA OGT CPNE4 TAOK1 CBX5 GRIA1 EIF4E CTB-14A14.2 C2CD5 ANKRD18EP MASP1 MMS19 TUBA1A ZMYM2 ACTB AASDHPPT IFIT5 TP53BP1 SNX27 SUB1 CCNT1 PHTF2 HMGN4 RP11-109N23.6 ZNF28
INO80D RGS6 CEP170 RP11-98J23.2 SLC39A10 MTPAP RCBTB1 SLC9C2 TCF4 BIRC6 LRRC55 THUMPD1 RPL39P26 LMO1 MED23 TUBB CCSER1 SSBP2 RFX3 SEMA6A NUDT3 GPRASP3 LCLAT1 POGZ ATF2
GADL1 SLC35F1 SEC22A CNTNAP2 FRAS1 ORC3 ZYG11B PPP1R12A NFIA NAPG HELZ SLC8A3 XPO5 SESN3 EPRS1 DAPK1 NBEA FAM171B CSNK1A1 USP9Y LDHB DDX3X PSMB5 RP5-1041C10.3 DDX6
UBC UBR2 ANO5 ARID1A SF3B1 EIF4A2 PPP1R9A CSRNP3 UNC5D AKT3 USP22 DNAJC10 USP33 ATP6V1A ROBO1 BCLAF1 GPN1 ATAD1 ZPBP2 AL023806.1 MPPED2 TECRL PTPRG NEBL TOB1
PUM2 BMS1P1 RP11-500M8.7 USP4 ZBTB44 PDE1A JMJD1C MMP16 NEUROD6 CDC73 CHRM2 NFAT5 PIK3CA KIDINS220 MARCHF7 LRP6 TBC1D8 SGCZ NPIPA7 LINC02898 NEDD1 PFN2 YWHAZ RP5-1021I20.4 KLF7
SERPIND1 SBNO1 FMR1 ACRBP RTL6 RBM23 UBR5 RGPD8 MARCHF6 TIGD1 TSC1 KLF8 ZNF304 GPR180 ELOVL6 ZDBF2 ORC4 RGPD6 STARD8 ATP5F1B RABGAP1L RAPGEF2 ZNF540 KDM3B NBAS
ZDHHC17 GRPEL2 HEATR5B HAPSTR1 ANKRD28 SETD2 MPDZ SLC38A9 HSPA8 DDX39B HLTF AMER2 SEPTIN11 SCN3A HSF2 TPH2 RP11-572P18.1 VEZT ZNF638 DDX3Y CKAP5 FBXO3 IGSF1 DND1P1 BRAF
OTUD3 KLHL24 EHBP1 GSTM2 PPP6R3 ADGRB3 KBTBD6 UGGT2 VDAC3 SEC22C GPBP1 MCFD2 RUBCN BMPR2 UNC79 PTPN12 PIAS1 HSP90AB1 RP11-111K18.1 MAP1B HADHAP1 GNAI3 BPIFB9P ZNF562 PIK3C3
HERC1 BIRC2 FAM234B MED12L UBE2W BAG4 MGAT5 ZC3H11A EIF4B ZNF284 SLC35A5 SPDYE5 SGPL1 CPD VCPIP1 RP11-278C7.2 C9orf72 C6orf62 NYNRIN GPC6 HECTD1 MRPL42 CCDC82 SRSF6 RP11-263C16.2
HACE1 SLC10A1 ATP2B4 SLC22A25 RP13-539F13.2 RP11-210N13.1 RP11-1070B7.3 TET2 RP11-270B14.1 CCDC90B CAND1 RP11-552E4.3 WDR36 ZKSCAN8 AMN1 PCMTD1 THRAP3 MED13L EIF4EP5 NECAP1 LINC00680 ZNF460 SRGAP2C LRP12 RLIM
PUS7L ABI2 WDPCP CTD-2554C21.2 SLC16A7 RP11-835E18.4 SLC38A2 DMTF1 DEPDC5 BNIP2 HACL1 ANKRD46 DDIAS ALG10B IGFL4 SEPTIN7 CFAP69 APOL4 ZNF571 BRWD3 CASP2 CDC42SE2 CAPZA2 SPTLC1 OPRM1
